GO term: response to other organism
Species: Arabidopsis thaliana
Database: Gene Ontology annotations
Description: Any process that results in a change in state or activity of a cell or an organism (in terms of movement, secretion, enzyme production, gene expression, etc.) as a result of a stimulus from another living organism.
Identifier: GO:0051707
Parent terms: is a response to external biotic stimulus; is a biological process involved in interspecies interaction between organisms
Child terms with annotated genes: defense response to insect (37); defense response to nematode (7); response to oomycetes (101); response to symbiont (13); response to virus (110); response to bacterium (625); response to fungus (402); response to nematode (91); response to insect (72); response to host (1); response to herbivore (26); defense response to other organism (447); detection of other organism (4)
Aspect: biological process
Further genes annotated only to more specific terms: 1361
Evidence codes: IEA electronic annotation; IEP expression pattern; IMP mutant phenotype; TAS traceable author statement

Genes annotated directly (24):
- ABCC7 (multidrug resistance-associated protein 7): acts upstream of or within, IEP PMID:16531493
- ADR1 (Disease resistance protein (CC-NBS-LRR class) family): acts upstream of or within, IEP PMID:12906111
- AT4G36430 (Peroxidase superfamily protein): acts upstream of or within, IEP PMID:11277426
- AT5G55450 (Bifunctional inhibitor/lipid-transfer protein/seed storage 2S albumin superfamily protein): acts upstream of or within, IEP PMID:16531493
- BGLU31 (beta glucosidase 31): acts upstream of or within, IEP PMID:16531493
- BGLU32 (beta glucosidase 32): acts upstream of or within, IEP PMID:16531493
- BSMT1 (S-adenosyl-L-methionine-dependent methyltransferases superfamily protein): acts upstream of or within, IEP PMID:14617060
- CPR5 (CPR5 protein): acts upstream of or within, TAS PMID:11439127
- EBP (ethylene-responsive element binding protein): acts upstream of or within, IEP PMID:10571872
- FMO1 (flavin-dependent monooxygenase 1): acts upstream of or within, IEP PMID:16531493
- HWI1 (Receptor-like protein kinase-related family protein): acts upstream of or within, IEP PMID:16531493
- LOX2 (lipoxygenase 2): acts upstream of or within, TAS PMID:8290626
- NUDT6 (nudix hydrolase homolog 6): acts upstream of or within, IEP PMID:16531493
- PAD4 (alpha/beta-Hydrolases superfamily protein): acts upstream of or within, IEP PMID:16531493
- pPLAIIIbeta (patatin-like protein 6): acts upstream of or within, IEP PMID:16297072
- RPP8 (Disease resistance protein (CC-NBS-LRR class) family): acts upstream of or within, IMP PMID:9811794
- SNAP33 (soluble N-ethylmaleimide-sensitive factor adaptor protein 33): acts upstream of or within, IEP PMID:12746539
- UBA1 (ubiquitin-activating enzyme 1): acts upstream of or within, IMP PMID:17217463
- UGT73B2 (UDP-glucosyltransferase 73B2): acts upstream of or within, IEP PMID:16306146
- UGT73B3 (UDP-glucosyl transferase 73B3): acts upstream of or within, IEP PMID:16306146; IMP PMID:16306146
- UGT73B4 (UDP-glycosyltransferase 73B4): acts upstream of or within, IEP PMID:16306146
- UGT73B5 (UDP-glucosyl transferase 73B5): acts upstream of or within, IEP PMID:16306146; IMP PMID:16306146
- UGT73C7 (UDP-glucosyl transferase 73C7): acts upstream of or within, IEP PMID:16306146
- YLS9 (Late embryogenesis abundant (LEA) hydroxyproline-rich glycoprotein family): acts upstream of or within, TAS PMID:11230571

Genes annotated directly: involved in, IEA (65):
- AP4.3A (protein kinase family protein)
- AT1G17600 (Disease resistance protein (TIR-NBS-LRR class) family)
- AT1G27170 (transmembrane receptors / ATP binding protein)
- AT1G27180 (disease resistance protein (TIR-NBS-LRR class))
- AT1G50180 (NB-ARC domain-containing disease resistance protein)
- AT1G53080 (Legume lectin family protein)
- AT1G53350 (Disease resistance protein (CC-NBS-LRR class) family)
- AT1G58390 (Disease resistance protein (CC-NBS-LRR class) family)
- AT1G58400 (Disease resistance protein (CC-NBS-LRR class) family)
- AT1G58410 (Disease resistance protein (CC-NBS-LRR class) family)
- AT1G58602 (LRR and NB-ARC domains-containing disease resistance protein)
- AT1G58807 (Disease resistance protein (CC-NBS-LRR class) family)
- AT1G59124 (Disease resistance protein (CC-NBS-LRR class) family)
- AT1G59780 (NB-ARC domain-containing disease resistance protein)
- AT1G69550 (disease resistance protein (TIR-NBS-LRR class))
- AT1G70130 (Concanavalin A-like lectin protein kinase family protein)
- AT3G04220 (Disease resistance protein (TIR-NBS-LRR class) family)
- AT3G14460 (LRR and NB-ARC domains-containing disease resistance protein)
- AT3G14470 (NB-ARC domain-containing disease resistance protein)
- AT3G15356 (Legume lectin family protein)
- AT3G16530 (Legume lectin family protein)
- AT3G44630 (Disease resistance protein (TIR-NBS-LRR class) family)
- AT3G44670 (Disease resistance protein (TIR-NBS-LRR class) family)
- AT3G45330 (Concanavalin A-like lectin protein kinase family protein)
- AT3G45390 (LOW protein: L-type lectin-domain receptor kinase-like protein)
- AT3G45410 (Concanavalin A-like lectin protein kinase family protein)
- AT3G46710 (NB-ARC domain-containing disease resistance protein)
- AT3G46730 (NB-ARC domain-containing disease resistance protein)
- AT3G46760 (Protein kinase superfamily protein)
- AT5G03350 (Legume lectin family protein)
- AT5G11250 (Disease resistance protein (TIR-NBS-LRR class))
- AT5G17680 (disease resistance protein (TIR-NBS-LRR class))
- AT5G18350 (Disease resistance protein (TIR-NBS-LRR class) family)
- AT5G60270 (Concanavalin A-like lectin protein kinase family protein)
- AT5G60280 (Concanavalin A-like lectin protein kinase family protein)
- AT5G60320 (Concanavalin A-like lectin protein kinase family protein)
- CSA1 (disease resistance protein (TIR-NBS-LRR class))
- CW9 (Disease resistance protein (CC-NBS-LRR class) family)
- HSL2 (HAESA-like 2)
- LAZ5 (Disease resistance protein (TIR-NBS-LRR class) family)
- LCR67 (low-molecular-weight cysteine-rich 67)
- LRR XI-23 (Leucine-rich receptor-like protein kinase family protein)
- MEK1 (MAP kinase/ ERK kinase 1)
- MKK3 (mitogen-activated protein kinase kinase 3)
- MKK7 (MAP kinase kinase 7)
- MKK9 (MAP kinase kinase 9)
- MYB122 (myb domain protein 122)
- MYB28 (myb domain protein 28)
- MYB29 (myb domain protein 29)
- MYB34 (myb domain protein 34)
- MYB40 (myb domain protein 40)
- MYB47 (myb domain protein 47)
- MYB49 (myb domain protein 49)
- MYB76 (myb domain protein 76)
- MYB95 (myb domain protein 95)
- NCBP (Putative cap-binding protein)
- PDF1.2 (plant defensin 1.2)
- PDF1.2b (plant defensin 1.2b)
- PDF1.2c (plant defensin 1.2C)
- PDF1.3 (plant defensin 1.3)
- PEPR1 (PEP1 receptor 1)
- RPP1 (Disease resistance protein (TIR-NBS-LRR class) family)
- RPP13 (NB-ARC domain-containing disease resistance protein)
- TAO1 (target of AVRB operation1)
- ZAR1 (HOPZ-ACTIVATED RESISTANCE 1)
